# ZNF480 (zinc finger protein 480)

Organism: Homo sapiens
Source: ChEA3 tissue library, heart
Content: genes co-expressed with the factor in samples of this tissue

Co-expressed genes (300):
ZNF33A, ERCC6L2, CCNT2, ZNF776, FAM135A, KRIT1, DDHD1, ANGEL2, PDS5B, MLH3, ZNF644, ZDHHC15, ZNF254, BDP1, ICE2, RBM26, MKLN1, WDR35, CENPC, ATAD2B, ICE1, RANBP2, INTS2, ZNF606, ZNF518B,
TBC1D32, ZNF780A, ATF7IP, LRP6, EPC2, RBAK, ZNF615, KIAA1143, ARFGEF1, ZNF551, ZFYVE16, ZNF268, PCM1, SLC25A53, ZNF426, ARMC8, ZNF107, ZNF614, ZNF17, BMPR1A, XRCC2, APC, MYO9A, TUT4, MRPL42,
PIK3C3, PUS7L, GPATCH2, UBN2, VPS54, SMAD5, ZNF507, TTC21B, ATF2, SETD2, HECTD1, ZNF678, ZMYM4, ZFP62, TPP2, GEN1, U2SURP, PGBD2, LCLAT1, NIPBL, USP8, ZNF594, CCDC88A, MPHOSPH9, SETX,
ZNF510, ZSCAN12, ZNF623, RAPGEF6, SMAD2, LMBR1, ZNF141, MAP3K2, GPATCH2L, ZNF451, KRABD5, TMED8, DZIP3, MIER3, CEP350, GUF1, AASDH, ZNF37BP, MTPAP, ZNF519, BIRC6, ZNF12, DDX6, PALS1, RTTN,
ARID2, STAG1, QSER1, WDFY3, MAPK8, CEP192, CDKAL1, DCLRE1A, KLF12, ZNF721, RLF, ZNF562, THUMPD1, DYRK1A, DMTF1, ZFX, AP5M1, MCPH1, KMT5B, SPATA7, ZNF548, SLK, KAT6B, SLC60A2, LIFR,
NRIP1, ERI2, ABI2, HEMK2, ZNF708, CSRNP3, SLX4IP, SCAF11, ZNF772, SPG11, SCYL3, LATS1, ZBTB10, EFHC1, PPP1R9A, ANKRD26, CEP162, ELF2, CNTLN, DENND4C, TMEM33, SNX13, AHCTF1, MORC3, SCAF8,
TBC1D31, PIBF1, BRAF, MSL2, MAP3K4, LIN54, KIAA0825, RBM27, NSD3, VEZT, TCEANC2, STK33, JMJD1C, AC000367.1, AGTPBP1, ZBTB6, CRNKL1, ZBTB1, DENND11, ARHGAP5, CEP43, PIK3R4, NCBP1, ZBTB44, CCDC30,
SP4, DICER1, CCDC171, STK3, ZNF549, ZNF138, ZNF43, SF3B1, ZNF660, NXNL2, TRPM7, TOP2B, NR2C2, EMSY, USP6NL, ZDHHC17, MAGI3, BRD10, PDZD8, NUFIP2, ZNF91, ZNF445, DYRK2, GIGYF2, GCFC2,
ZNF429, NBAS, BLTP3B, ATE1, PANK3, ARHGAP12, TMEM106B, TNKS, MBD5, WAPL, MAN1A2, CNKSR3, CSMD3, GDAP2, EFCAB6, NCOA2, TASOR, AEBP2, NBN, MTRFR, GVQW1, ZNF207, INO80D, REST, MTMR9,
ZNF37A, BTBD3, TLK2, ZNF780B, MARCHF6, TPR, CHD6, PPP4R3A, ANKRD17, SELENOI, BTBD7, EDRF1, TMC2, HACE1, AGO3, ZFR, IFT88, LTN1, ZNF431, CDKL5, RP11-437B10.1, ZNF527, ZSCAN30, ZNF543, PTBP2,
ZNF35, FBXO34, GPBP1, SENP5, ZNF737, TNRC6B, ERVW-1, CAPN7, RRP15, EPC1, MFAP3, MPDZ, ZFP82, ZNF836, FAM111B, TIGD1, ZCCHC4, ZNF470, CUL5, LPP, IREB2, MLLT10, PKN2, RAPGEF2, PTAR1,
TRAPPC8, UTP20, ZNF14, NCBP3, MIA3, YOD1, SWT1, SPICE1, CCDC169, SERPINA10, RANBP17, ZNF432, QTMAN, N4BP2, ZNF28, ALG9, HELB, GPALPP1, ZBTB34, CNTRL, RUFY3, THAP12, ANKRD36, CAMSAP2, MCM9
